Organism: Mus musculus
Source: Enrichr library TargetScan microRNA 2017
Set type: predicted targets of a microRNA
Resource: http://www.targetscan.org/

Genes (1739):
A1cf, Aacs, Aadacl4, Aak1, Aatk, Abcg2, Abhd16a, Abhd2, Abhd3, Abl2, Ablim3, Abracl, Acad9, Acan, Acer2, Acer3, Ccr9, Acp3, Acsl6, Acss2, Actl6a, Actn3, Acvr1, Adam17, Adam22,
Adamts5, Adamts8, Adarb1, Adcy1, Adgrd1, Adgrf2, Adgrg5, ADIRF, Adora2a, Aebp2, Aff2, Ager, Agl, Ago1, Agps, Ahcyl1, Ahnak, Ahnak2, Ajuba, Ak2, Akain1, Akap5, Alcam, Aldh1b1, Aldh1l2,
Aldh3a2, Alpk3, Ambn, Amer1, Amotl1, Anapc15, Angel1, Angpt2, Ank, Ank2, Ank3, Ankib1, Ankrd11, Ankrd12, Ankrd13a, Ankrd13b, Ankrd28, Ankrd29, Ankrd33b, Ankrd52, Ankrd9, Anks1, Ano1, Anp32e, Ap2b1,
Ap3m1, Ap3m2, Ap3s2, Apbb2, Apoa4, Appl1, Aqp1, Aqp2, Aqp7, Arfgap3, Arhgap1, Arhgap24, Arhgap26, Arhgap29, Arhgap6, Arhgef12, Arhgef15, Arhgef17, Arhgef2, Arhgef28, Arhgef3, Arhgef40, Arhgef5, Arhgef7, Arid2,
Arid4a, Arid4b, Arl4c, Arl6ip6, Arnt, Arnt2, Arx, Asap1, Asb1, Asb13, Asb8, Asf1a, Ash1l, Asrgl1, Asxl2, Atf3, Atf6b, Atg14, Atg2b, Atg4b, Atg5, Atoh8, Atp11a, Atp2a2, Atp2b3,
Atp2b4, Atp2c1, Atp6v0d2, Atp6v1a, Atp6v1c1, Atp7a, Atpsckmt, Atxn1, Atxn10, Atxn7l1, Avpr2, AW554918, B3galt2, B3galt5, B9d2, Bach1, Bach2, Baiap2, Baiap2l1, Baz1b, Bbs1, Bcap29, Bcap31, Bcat1, Bcl11a,
Bcl11b, Bcl6, Bcl7a, Bcor, Becn1, Bet1l, Bicd2, Bicdl2, Bin3, Blcap, Bloc1s5, Bloc1s6, Bmf, Bmpr2, Bnc2, Bnip2, Brcc3, Btaf1, Btbd3, Btbd7, Btg1, Btn1a1, C11ORF57, C11ORF95, C12ORF49,
C15ORF38-AP3S2, C15ORF40, C17ORF58, C17ORF64, C17ORF75, C18ORF25, C19ORF12, C19ORF48, C1galt1, C1ORF115, C1ORF226, C1ORF27, C1ORF43, C1qtnf5, C22ORF24, C22ORF46, C2ORF42, C2ORF73, C3ORF70, C5ORF51, C5ORF56, C5ORF63, C6ORF132, C6ORF222, C7ORF57,
C7ORF73, C8ORF34, C8ORF44, C8ORF46, C8ORF59, Ca5b, Ca6, Cab39l, Cabin1, Cabp7, Hpca, Cacna1b, Cacna1d, Cacnb3, Cacng8, Cadm1, Cadps, Cadps2, Calm1, Calml4, CALML5, Camk2g, Capn13, CAPN14, Caprin2,
Casd1, Cask, Casp2, Casz1, Cavin3, Cbfa2t2, Cbx2, Cbx5, Ccar2, Ccdc152, Ccdc25, Ccdc3, Ccdc8, Ccdc85c, Ccdc86, Ccdc88a, Ccdc93, Ccn4, Ccng2, Ccnt2, Ccser2, Cd109, Cd200, Cd274, Cd300lg,
Cd44, Cd47, Cd6, Cd81, Cd84, Cd86, Cd99l2, Cdc14b, Cdc25a, Cdc40, Cdc42bpa, Cdc6, Cdh6, Cdk17, Cdk19, Cdk2, Cdk2ap2, Cdk6, Cdkn1a, Cdkn2b, Cds2, Cdt1, Celf1, Celf2, Celf3,
Celsr2, Cenpf, Cenpo, Cep152, Cep164, Cep170, Cep55, Cep63, Cep83, Cerk, Cers3, Cfap97, Chd3, Chd5, Chic1, Chrna3, Chrna4, Chrne, Chst11, Chst2, Cipc, Ckap4, Cldn1, Cldn19, Cldn5,
Clic1, Clic4, Clic6, Clmn, Clock, Clptm1l, Clstn2, Cluh, Cmtm4, Cnga2, Cnksr2, Cnot6, Cnot6l, Cntn3, CNTNAP5, Col17a1, Col26a1, Col4a4, Col8a2, Colgalt2, Commd9, Cops8, Coro6, Coro7, Cox11,
Cpeb1, Cpeb2, Cpeb4, Cped1, Cpm, Cpne7, Cpsf6, Creb1, Creb5, Crebbp, Crebl2, Crebrf, Crebzf, Crhr2, Crispld1, Crls1, Crppa, Cs, Csde1, Csmd2, Csnk1g1, Csrnp3, Cst9, Cstf1, Cstf2t,
Ctc1, Ctdsp2, Ctdspl2, Ctsf, Ctxn1, Cul1, Cux1, Cux2, Cxcr1, Cxcr4, Cyb561, Cybrd1, Cyld, Cyp20a1, D630045J12Rik, Dab2ip, Dalrd3, Dazap2, Dbr1, Dcaf12l2, Dcaf6, Dcaf7, Dcdc2a, Dcp2, Dctn4,
Dcun1d3, Dcun1d4, Dcun1d5, Dcx, Ddhd1, Ddn, DDTL, Ddx17, Ddx3x, Ddx52, Ddx55, Ddx6, Dele1, Dennd2b, Dennd4c, Denr, Derl1, Dgkb, Dgke, Dhdds, Dhfr, Dhx33, Dhx35, Diaph2, Dicer1,
Disc1, Disp3, Dixdc1, Dkk1, Dll1, Dmtf1, Dnajb1, Dnajb2, Dnajb3, Dnajb5, Dnajb9, Dnajc16, Dnajc19, Dnajc3, Dnajc5b, Dnajc5g, Dnm1l, Dnm3, Dock2, Dock4, Dok3, Dok6, Dpf2, Dpf3, Dph2,
Dpp8, Dpt, Dpysl2, Drp2, Dpysl5, Dram1, Drd2, Dsc2, Dsg1a, Dstyk, Dtl, Dusp12, Dync1li2, Dynlt2b, Dyrk4, E2f2, E2f3, E2f4, E2f7, Edar, Edem1, Ednrb, Eef1b2, Eeig1, Efcab3, Efemp1,
Efhc1, Efnb3, Efr3b, Eftud2, Egln1, Egr2, Egr3, Egr4, Ehd2, Ehd3, Ehf, Lbp, Eid2b, Eif2s2, Eif3f, Eif4b, Eif4e3, Eif4h, Eif5, Eif5a2, Elavl2, Elf4, Elk4, Eloc, Elovl4,
Emc3, Eml5, Eml6, Enc1, Enox2, Enpep, Enpp1, Enpp4, Entpd4, Entpd7, Entrep1, Eogt, Epb41, Epb41l1, Epb41l5, Epg5, Epha2, Epha5, Epha7, Ephb2, Epn2, Erap1, Erbb4, Ercc4, Erich3,
Ermap, Esrp1, Ets1, Exoc1, Exoc5, Eya3, F2rl2, Fam107b, Fam110a, Fam117b, Fam120a, Fam120c, Fam13b, Fam167a, Fam168b, Fam169a, Fam174b, Fam220a, Fam53c, Fam78a, Fam98a, Fan1, Fancg, Farp2, Fat2,
Faxc, Fbln1, Fbxl3, Fbxl7, Fbxo10, Fbxo21, Fbxo28, Fbxo33, Fbxo36, Fbxo45, Fbxo46, Fech, Fgd1, Fgf15, Fgf9, Filip1l, Fkbp1b, Fkrp, Flvcr1, Fmn1, Fmnl3, Fmo2, Fmr1, Fosb, Foxd2,
Foxf2, Foxi1, Foxi2, Foxj3, Foxm1, Foxp4, Furin, Fut1, Fxr1, Fzd3, Fzd6, Fzd8, Gabarap, Gabrb3, Gabrr1, Gak, Galc, Galnt13, Galnt17, Ganc, Garin3, Gatad2b, Gbp2b, Gbp3, Gcc2,
Gcfc2, Gcnt7, Gdap1, Gdap1l1, Gdf11, Gfra1, Ggact, Ggcx, Gid4, Gigyf1, Git2, Gja3, Gk5, Glb1l2, Glce, Gle1, Glo1, Glod4, Glra3, Gls, Gm14569, Gmeb2, Gmnc, Gnb1l, Gnb5,
Gnrhr, Gns, Golga1, Golga2, Gpam, Gpat4, Gpatch8, Gpc5, Gpc6, Gpr107, Gpr146, Gpr158, Gpr179, Gpr183, Gpr26, Gpr34, Gpr55, Gpr82, Gpsm1, Gpx6, Gpx8, Gramd1c, Grb10, Grem1, Gria4,
Grk3, Grm1, Grm6, Grsf1, Gsk3b, Gucy2c, Hapln3, Haus6, Hbp1, Hcfc1, Hcfc2, Hcn1, Hdac4, Hddc3, Hdx, Herc2, Hhip, HHLA2, Hic2, Hif1an, Hint3, Hipk3, Hivep2, HLA-DRB1, HLA-DRB3,
HLA-DRB4, HLA-DRB5, Hlx, Hmgb3, Hnrnpul1, Hnrnpul2, Hoga1, Homer2, Hook3, Hoxb13, Hoxc11, Hp1bp3, Hpcal4, Hs2st1, Hs6st1, Hspa13, Htr3a, Htr4, Htra3, Htt, Hunk, Iapp, Iars1, Iffo2, Ifna16,
Ifnlr1, Ifrd1, Ift140, Igf1, Iglon5, Igsf10, Ikbkg, Ikzf2, Il17rb, Il1r1, Il22ra1, Il24, Il25, Il2rb, Il36rn, Il6st, Il7, Ildr2, Immp2l, Ing4, Inka2, Ino80d, Insc, Insm2, Ints14,
Ints3, Ipcef1, Ipo11, Iqgap1, Irag1, Irak3, Irf1, Irf2, Irf2bp2, Irf4, Ism1, Itga5, Itga6, Itgav, Itgb3, Itgb3bp, Itgb4, Itgb5, Itgb8, Itm2c, Itpr1, Itpr2, Itprid2, Itpripl2, Jade1,
Jakmip1, Jazf1, Jmjd8, Jmy, Jph2, Kalrn, Kat6a, Katnal1, Kazn, Kbtbd2, Kbtbd8, Kcna1, Kcna6, Kcnab2, Kcnd2, Kcne3, Kcnh2, Kctd1, Kctd3, Kdm1b, Kdm2b, Kdm2a, Kdsr, KIAA0040, KIAA1147,
Kidins220, Kif1a, Kif1b, Kif21a, Kif3b, Kif5b, Kif5c, Klc1, Klf12, Klf13, Klhl14, Klhl17, Klhl28, Klhl29, Klhl3, Klhl35, Klhl42, Klk15, Kmt2a, Kng1, Kpna1, Kras, Kremen1, Krt74, Krtap12-1,
KRTAP4-12, KRTAP9-4, Ksr2, Kti12, L3mbtl4, Lacc1, Lage3, Lamp2, Lamp5, Lancl3, Larp4, Lats2, Layn, Lclat1, Lcor, Lcorl, Lcp2, Ldlrad4, Ldlrap1, Ldoc1, Lefty1, Lefty2, Lep, Leprotl1, Lgi2,
Lgr4, Lhfpl5, Lhx6, Lifr, Lima1, Limk2, Lin28b, LINC01565, LINC01600, Lipg, Lmbr1, Lmx1a, Lnx2, Lox, Lpgat1, Lpin1, Lpin2, Lpo, Lpp, Lrat, Lratd1, Lratd2, Lrch2, Lrfn1, Lrig1,
Lrit1, Lrp2, Lrp4, Lrrc34, Lrrc8a, Lsm11, Lsm14b, Lss, Lurap1, Luzp1, Lynx1, Lysmd3, Lztfl1, Macc1, Maf, Mafk, Magea4, Magea5, Magi3, Man1a, Maoa, Map1b, Map2k3, Map9, Mapk1,
Mapk10, Mapt, Marf1, Mark2, Mark4, Masp1, Mast4, Mat2b, Matn1, Mbd2, Mbnl1, Mbnl3, Mboat1, Mcat, Mccc2, MCCD1, Mcm3, Mcur1, Mdga2, Mdh1b, Med23, Mef2a, Megf10, Megf11, Megf6,
Meltf, Mepce, Met, Mettl21c, Mfrp, Mga, Mgat3, Mgat4a, Mgll, Mgrn1, Mid2, Mier1, Mier3, Minar1, Mipol1, Mkln1, Mknk1, Mkrn1, Mlc1, Mlf2, Mmab, Mmd, Mmp11, Mmp19, Mmp8,
Mms22l, Mnt, Mob1b, Mob3b, Mobp, Mocs1, Mocs3, Mpc1, Pfn2, Mpeg1, Mpp2, Mrpl30, Mrpl32, Mrpl35, Mrps10, Msantd4, Mtbp, Mtf1, Mtfr1l, Mtg1, Mtg2, Mtmr4, Mtus1, Mtus2, Muc15, Mvb12b,
Mybl1, Myh14, Myh15, Myl6b, Mylk, Myo5a, Myocd, Myoz2, Myrf, Mysm1, Myt1l, Nanos1, Nanp, Napb, Napepld, Nat14, Nav2, Nbea, Ncam1, Ncoa5, Ncoa7, Ncor1, Ndel1, Ndn, Ndor1,
Ndst3, Ndufs2, Necap1, Nectin4, Nedd4l, Neto1, Neurod4, Nfe2, Nfia, Nfib, Nfx1, Nfya, Ngfr, Nhlrc3, Nhlrc4, Nhsl1, Nicn1, Nin, Nipa1, Nipsnap3b, Nkain2, Nkpd1, Nkx2-5, Nmd3, Noazfp,
Nodal, Npas2, Nptx1, Nptxr, Nr1d2, Nr2e1, Nr2e3, Nr2f2, Nr4a2, Nrarp, Nrg3, Nrip1, Nrsn2, Nsd2, Nsg2, Nsl1, Nsun4, Nt5c2, Nt5dc2, Ntn1, Ntrk2, Ntrk3, Ntsr1, Nuak1, Nubpl,
Nucks1, Nudt7, Nufip2, Nup188, Nup50, Nup98, Nxpe3, Oga, Ogt, Ola1, Olig1, Olig2, Onecut2, Opa1, Opa3, Opcml, Ophn1, Opn1mw, Orc4, Os9, Osbpl3, Osbpl6, Osmr, Osr1, Otp,
Otub1, Otud1, Otud3, Otud4, Oxsr1, Oxtr, P2rx1, Pabir3, Pacs1, Pacs2, Pacsin2, Pafah1b1, Pafah1b2, Pak2, Pals1, Panx1, Pag1, Papss2, Parp8, Parva, Pax5, Pax6, Pcbp3, Pcdh15, Pcgf5,
Pcmt1, Pcsk5, Pcsk7, Pcyt1b, Pdcd1lg2, Pdcd5, Pde12, Pde4dip, Pdgfb, Pdgfd, Pdik1l, Pdk1, Pdk3, Pdlim5, Pdp2, Pdpr, Pecam1, Peli2, Per1, Pex14, Pex19, Pfdn5, Pfkfb2, Pgap1, Pgbd5,
Pglyrp4, Pgr, Phactr1, Phactr4, Phc2, Phc3, Pheta1, Phf1, Phf14, Phf20l1, Phip, Phldb3, Pias3, Pigq, Pigs, Pik3c2b, Pik3r5, Pikfyve, Pim2, Pip4k2c, Pja2, Pkhd1, Pkn3, Pkp1, Plac8,
Plagl2, Plcb2, Plekha8, Plekhb2, Plekhg1, Plekhm3, Plin2, Plp1, Plpp3, Plscr3, Plxna2, Plxna3, Plxna4, Plxnc1, Pml, Pmvk, Pnma8a, Podn, Pola1, Polr3g, Popdc1, Pou2af1, Pou2f1, Pou4f1, Pou6f1,
Ppara, Pphln1, Ppil3, Ppm1a, Ppm1h, Ppp1cc, Ppp1r10, Ppp1r12b, Ppp1r15b, Ppp1r16b, Ppp1r1b, Ppp1r1c, Ppp1r9a, Ppp2r2a, Ppp2r3a, Ppp4r3b, Ppt1, Prdm15, Prdm16, Prdm4, Prdm8, Prdx3, Preb, Prickle2, Prkaa1,
Prkca, Prkcz, Prkd3, Prkn, Prpf40a, Prr11, PRR23C, Prr29, Prrg1, Prss23, Prss33, Prss35, Psd3, Ptcd3, Ptchd1, Ptchd4, Pten, Ptges3, Ptgfrn, Ptp4a1, Ptp4a2, Ptpn14, Ptpn3, Ptpn9, Ptprd,
Ptprg, Pum2, Purb, Pus1, Pxmp4, Pxn, Tns1, Pyy, Qki, R3hdm1, Rab11a, Rab11fip1, Rab14, Rab1b, Rab21, Rab35, Rab3gap2, Rab5b, Rab5c, Rab8b, Rab9b, Rabgap1, Rad18, Rad21, Rad51b,
Rad9b, Ralgapa2, Ralgapb, Ralgds, Ralgps1, Rap1gap2, Rap2a, Rap2b, Rapgef2, Rasal2, Rasgrp4, Rassf5, Rb1cc1, Rbak, Rbbp6, Rbl2, Rbm12b1, Rbm14, Rbm33, Rbms1, Rbms3, Rbsn, Rcan3, Reck, Reep3,
Rfk, Rfxap, Rgma, Rgs4, Rgs5, Rgs6, Rgs7bp, Rhof, Rhoq, Rhou, Ribc1, Ric8b, Rictor, Rimkla, Rimklb, Rims3, Riok3, Ripk1, Rlim, Rnf121, Rnf144b, Rnf169, Rnf170, Rnf180, Rnf20,
Rnf216, Rnf41, Rnft2, Rngtt, Rora, Rorb, Rpap1, Rpia, Rpl7l1, Rps6ka2, Rps6ka3, Rps6ka5, Rps6ka6, Rrm2, Rrm2b, Rsbn1l, Rsu1, Rtkn2, Rtn1, Rtn4, Rubcn, Rufy2, Rundc1, Rusc1, Ryr2,
S1pr1, Saa2, Sacs, Samd12, Sart3, Sash1, Sass6, Sbno1, Scai, Scamp5, Scarb2, Scd1, Scfd2, SCGB1D1, SCGB1D4, Scmh1, Scml2, Scn2a, Scn4b, Scnn1g, Sdc1, Sdcbp2, Sdr9c7, Sec11a, Sec16a,
Sec22a, Sec22c, Sec62, Sec63, Sema4c, Sema4g, Sema5a, Senp5, Senp7, Sepsecs, Septin1, Septin2, Serinc1, Serp1, Serpinb9, Serpinf2, Sertad2, Setbp1, Setd5, Sez6, Sf3b3, Sfmbt1, Sfrp2, Sftpb, Sfxn5,
Sgtb, Sh2b3, Sh3kbp1, Sh3pxd2a, Sh3rf3, Shc3, Shisa2, Shisa7, Sike1, Sin3a, Sir2l1, Sirt7, Skida1, Slain1, Slain2, Slc12a2, Slc13a3, Slc16a1, Slc16a6, Slc17a5, Slc17a6, Slc17a9, Slc22a4, Slc24a2, Slc24a4,
Slc25a13, Gda, Slc25a43, Slc26a10, Slc26a7, Slc29a2, Slc2a12, Slc2a4, Slc30a10, Slc30a7, Slc31a1, Slc35a4, Slc35b4, Slc35e2, SLC35E2B, Slc35f1, Slc35f6, Slc36a1, Slc39a11, Slc39a6, Slc44a2, Slc44a5, Slc48a1, Slc4a8, Rft1,
Slc5a3, Slc5a7, Slc67a2, Slc6a15, Slc6a4, Slc6a6, Slc7a1, Slc9a6, Slc9a8, SLCO1A2, Slitrk2, Slitrk6, Smarcc2, Smg1, Smndc1, Sncb, Snrk, Snrnp48, Snrpd3, Sntb2, Snw1, Snx1, Snx11, Snx21, Snx27,
Snx5, Sobp, Socs4, Socs5, Socs6, Sod1, Sorbs2, Sorcs2, Sox11, Sp1, Sp3, Sp4, Sparcl1, Spart, Spata2, Spata33, Spdl1, Specc1l, Spin4, Spns2, Spop, Spry3, Spryd7, Sptlc2, Srek1ip1,
Srpk1, Srpk2, Srsf1, Srsf10, Ssh1, Ssh2, Ssr1, Ssr2, Sstr5, St3gal1, St3gal5, St6gal2, St8sia2, St8sia3, St8sia4, Stard13, Stard7, Stat1, Stat3, Stbd1, Stil, Stim2, Stk10, Stk11, Stk11ip,
Stk17b, Stk38l, Stmn2, Stra6, Strbp, Strn, Stx17, Stx6, Stxbp4, Stxbp5l, Styx, Sufu, Suv39h1, Suv39h2, Syde1, Syk, Syn2, Sync, Syncrip, Syne1, Synj2bp, Synm, Synpo2, Sys1, Syt6,
Sytl5, Szt2, Taf9b, Tafa1, Tagap, Tanc1, Tanc2, Taok3, Tapt1, Tars3, Tatdn2, Tbc1d15, Tbc1d23, Tbc1d30, Tbl1x, Tbl1xr1, Tcap, Tcf24, Tcf4, Tead1, Teddm1a, Tenm2, Tent4a, Polk, Tesk2, Tesmin,
Tex261, Tfap4, Tfcp2, Tfdp2, Tfrc, Tgfbr2, Tgoln2, Thbs1, Thbs2, Thsd7a, Thsd7b, Ticam2, Timd4, Tiparp, Tiprl, Tlcd5, Tlx2, Tm9sf3, Tmcc3, Tmed2, TMED7-TICAM2, Tmem106b, Tmem120b, Tmem129, Tmem131l,
Tmem132b, TMEM155, Tmem164, Tmem170b, Tmem184b, Tmem186, Tmem222, Tmem236, Tmem242, Tmem245, Tmem33, Tmem37, Tmem52, Tmem64, Tmem79, Tmem87b, Tmem91, Tmie, Tmod1, Tmpo, Tmprss11a, Tmub1, Tmx1, Tmx4, Tnf,
Tnfaip8, Tnfrsf19, Tnfrsf21, Tnik, Tnks, Tnrc18, Tnrc6b, Tnrc6c, Tollip, Tomm20, Tox, Tox3, TP63, Tpk1, Tpm1, Tpmt, Tppp, Traf4, Trak1, Trappc8, Trdmt1, Trdn, Trim23, Trim29, Trim33,
Trim36, Triqk, Trp73, Trpm7, Trps1, Tsc1, Tshz2, Tsn, Tspan1, Tspan33, Tspan5, Tspan9, Tspyl5, Tstd2, Ttc19, Ttc24, Ttc3, TTC31, Ttc9, Tubal3, Tulp3, Tusc1, Txlna, Txndc17, Txnrd3,
Tyw5, U2surp, Ube2a, Ube2b, Ube2g1, Ube2g2, Ube2j2, Ube2o, Ube2q2, Ube3a, Ube3c, Ubn2, Ubr5, Ubxn10, Ubxn2b, Uchl1, Uchl5, Ucp3, Uevld, Ufm1, Ugcg, Uhmk1, Ulk2, Unc13b, Unc5a,
Unc5d, Unkl, Upb1, Uqcc1, Uri1, Usp13, Usp40, Usp46, Usp49, Usp51, Utp25, Vat1l, Vcl, Vgll1, Vim, Vma12, Vma22, Vps13a, Vps18, Vps26a, Vps36, Vps37a, Vsig10, Vwa1, Wac,
Wdr1, Wdr20, Wdr33, Wdr59, Wls, Wnk3, Wnt16, Wnt7b, Wwc2, Xiap, Xkr4, Xkr8, Xpc, Xrn1, Xrra1, Yaf2, Yeats2, Yipf6, Ykt6, Yod1, Ypel4, Ythdc2, Zbtb18, Zbtb38, Zbtb4,
Zbtb41, Zbtb46, Zbtb5, Zbtb7a, Zc2hc1a, Zc3h12b, Zc3h12c, Zc3hav1, Zcchc14, Zcchc24, Zdhhc22, Zdhhc7, Zeb1, Zfhx4, Zfp106, Zfp148, Zfp24, Zfp280d, Zfp326, Zfp341, Zfp367, Zfp385a, Zfp422, Zfp46, Zfp507,
Zfp512b, Zfp553, Zfp574, Zfp609, Zfp618, Zfp629, Zfp647, Zfp661, Zfp697, Zfp704, Zfp771, Zfp800, Zfp91, Zfx, Zhx3, Zic4, Zim3, Zmym3, Zmym5, ZNF184, ZNF25, ZNF286A, ZNF286B, ZNF35, ZNF397,
ZNF674, ZNF780A, ZNF780B, ZNF862, Znfx1, Znrf1, Znrf3, Zranb1, Zswim4, Zswim5, Zxdc

Gene list: mmu-miR-467a
